GO term: regulation of myotube differentiation
Species: Mus musculus
Database: Gene Ontology annotations
Description: Any process that modulates the frequency, rate or extent of myotube differentiation. Myotube differentiation is the process in which a relatively unspecialized cell acquires specialized features of a myotube cell. Myotubes are multinucleated cells that are formed when proliferating myoblasts exit the cell cycle, differentiate and fuse.
Identifier: GO:0010830
Parent terms: is a regulation of striated muscle cell differentiation
Regulates: regulates myotube differentiation
Child terms with annotated genes: positive regulation of myotube differentiation (16); negative regulation of myotube differentiation (17); regulation of skeletal muscle fiber development (12); regulation of skeletal muscle fiber differentiation (4)
Aspect: biological process
Evidence codes: IDA direct assay; IMP mutant phenotype

Genes annotated directly (6):
- Dmpk (dystrophia myotonica-protein kinase): involved in, IMP PMID:18729234
- Fbxo22 (F-box protein 22): acts upstream of or within, IMP (regulates myotube differentiation) PMID:19319192
- Hdac5 (histone deacetylase 5): involved in, IDA PMID:17468767
- Rbm24 (RNA binding motif protein 24): involved in, IMP PMID:20977548
- Rbm38 (RNA binding motif protein 38): involved in, IDA PMID:19817877
- Sik1 (salt inducible kinase 1): involved in, IDA PMID:17468767

Further genes annotated to more specific terms (40):
- Actn3 (actinin alpha 3)
- Ankrd2 (ankyrin repeat domain 2)
- Atp11a (ATPase, class VI, type 11A)
- Bcl2 (B cell leukemia/lymphoma 2)
- Bdnf (brain derived neurotrophic factor)
- Bhlha15 (basic helix-loop-helix family, member a15)
- Bhlhe41 (basic helix-loop-helix family, member e41)
- Cav3 (caveolin 3)
- Ccn3 (cellular communication network factor 3)
- Csf1r (colony stimulating factor 1 receptor)
- Csrp3 (cysteine and glycine-rich protein 3)
- Cyp26b1 (cytochrome P450, family 26, subfamily b, polypeptide 1)
- Daxx (Fas death domain-associated protein)
- Hdac4 (histone deacetylase 4)
- Hdac9 (histone deacetylase 9)
- Lmod3 (leiomodin 3 (fetal))
- Maml1 (mastermind like transcriptional coactivator 1)
- Mamstr (MEF2 activating motif and SAP domain containing transcriptional regulator)
- Mapk14 (mitogen-activated protein kinase 14)
- Mmp14 (matrix metallopeptidase 14 (membrane-inserted))
- Mtor (mechanistic target of rapamycin kinase)
- Myf5 (myogenic factor 5)
- Myf6 (myogenic factor 6)
- Myocd (myocardin)
- Myod1 (myogenic differentiation 1)
- Myog (myogenin)
- Neu2 (neuraminidase 2)
- Nkx2-5 (NK2 homeobox 5)
- Nln (neurolysin (metallopeptidase M3 family))
- Notch1 (notch 1)
- Piezo1 (piezo-type mechanosensitive ion channel component 1)
- Plpp7 (phospholipid phosphatase 7 (inactive))
- Rpl3l (ribosomal protein L3-like)
- Shox2 (SHOX homeobox 2)
- Smyd1 (SET and MYND domain containing 1)
- Tbx1 (T-box 1)
- Thra (thyroid hormone receptor alpha)
- Tmem119 (transmembrane protein 119)
- Trim72 (tripartite motif-containing 72)
- Xbp1 (X-box binding protein 1)
